Transcription factor: E2F2 (E2F transcription factor 2)
Species: Homo sapiens
Database: ChEA3, GTEx co-expression library
Content: the 300 genes whose expression follows the factor's most closely across GTEx samples

Co-expressed genes (300):
SH3BP1 DCAF12 EPB42 TRIM10 GATA1 GFI1B MFSD2B PPP4C DEF6 GRK6 OSTF1 KLF1 CDA IFIT1B R3HDM4 SIRT7 TSPO2 TRIM58 CR1L SH3BGRL3 HBM B3GNT8 HMBS CSK LYL1
ASCC2 RHD RNASEK PYCARD SRPK1 OR2W3 CRLF3 HBA2 SLC4A1 ABCC13 HBD ADIPOR1 LINC00570 STXBP2 HBB MPP1 RAC2 TACC3 PRAM1 SEMA4A UBALD2 GYPB MTF1 SPTA1 PGD
CEBPE MXD3 MKRN1 RAB8A SYK RHCE SNX20 RHOG NOD2 BLVRB VAV1 TLE3 APOBR ARPC4 ARPC2 CEACAM21 ARHGAP27 VSTM1 IL2RG FERMT3 MYD88 NAGK AHSP H2BC11 ARHGAP30
GRAP2 WAS CEACAM3 NFE2 PLBD1 DBNL ACAP1 GMIP ATOSB PADI4 HPSE SIAH2 PSTPIP1 GYPA DENND1C OAZ1 BMP2K HCST SLFN14 DAPP1 ZNF101 DENND2D TSPO RAB44 LIMK2
S100A9 RFXANK NBEAL2 PGLYRP1 RGL4 CD300A GPSM3 HBA1 CD300LF AOAH TALDO1 C19orf38 BIN2 SLC25A37 GNB2 EIF2AK1 RPS6KA1 LSP1 OSCAR ZNF296 CD300C RNF10 ZNF394 MPIG6B LST1
FCN1 SIGLEC7 DUS2 SIGLEC5 PPCDC FRAT2 PCED1B-AS1 FAM117A RIPK3 ARRB2 ZBP1 FKBP8 STMP1 MCTP2 ELF4 TRAF3IP3 CFP DEDD2 SLC25A39 H3-3A PIK3CG STX10 RNASE2 LINC00528 CAPZA1
TBC1D10C RGS19 BPGM HPS1 DARS1-AS1 IL40 ZDHHC12 IL12RB1 RETN ARHGAP9 SIGLEC14 MAP2K3 NCF4 UNC13D GNA15 TMEM102 LRRC25 NCF1 H3C4 RHAG NCF1C BAK1 SHISAL2A ITGAM ZDHHC18
PLAC8 NRM ARL11 TOR2A DOK3 ADAM8 ORMDL2 FGD3 NCF1B LILRB3 H2BC4 FBXO7 MEFV ITGB2-AS1 ARID3B DTX2 MACROH2A1 SPI1 RIT1 CYBA IL10RB LILRA6 S100A11 PPP1CA CYTIP
RIN3 RNF149 LMNB1 TAGAP FMNL1 LPAR2 ADGRG3 N4BP1 SIRPB1 NCR1 ZNF586 RELT CLIC1 CASP1 GID8 PHOSPHO1 BRMS1 GPR141 PDE6G HCK TCP11L2 NSUN3 MARCHF8 APBB1IP COTL1
FKBPL SASH3 CDC42SE1 FOXP3 ARPC3 HCAR2 MXD1 MROH6 ATG7 LILRA1 MARK2 ITGB2 DOK2 BST1 CD244 CORO1A ANKRD13D PELATON RHBDF2 ADGRE1 PTPN6 SHKBP1 BAZ1A TXK COP1
ARID3A LTA4H CHIC2 LAT2 SPNS3 LILRB2 NCF2 PPM1N ARHGAP45 PIK3R5 FCAR IKZF1 DHX34 CTDP1 LAPTM5 TMEM154 GP9 EFHD2 CLK3 ARHGAP25 LIMD2 TBXAS1 LYN B3GALT4 JAK3
CD33 CD53 RNASE3 CD300LB S100Z SLC16A6 ISG20 STK10 PHF23 SELPLG NARF H2AC13 TYROBP GPR84 FYB1 HCAR3 JAML SIRPG THEMIS2 PRKCD CHFR BPI GYPC CLEC4A SOWAHD
